Organism: Homo sapiens
Source: Enrichr library Rare Diseases AutoRIF ARCHS4 Predictions
Set type: genes associated with a disease
Resource: https://amp.pharm.mssm.edu/geneshot/

Genes (200):
SPTA1, LCE2D, VCX3A, DSC2, LCE2A, MAP3K6, HR, RNF39, FAM25A, LGALS7, LCE6A, RAB5B, CSTA, ALAD, TMEM63B, SERPINB13, A2ML1, STOM, PLA2G4F, LAD1, SPRR1B, ERFE, NUDT4, YBX3, GJB2,
PGLYRP4, ASPRV1, IRF6, ESPN, IVL, KIF13A, PERP, SPRR2F, ARRDC1, BIRC7, KLK13, P2RX2, SPINK5, KRT6B, PI3, TMBIM1, LORICRIN, IL36G, SPRR1A, FHDC1, SPRR2A, PGLYRP3, ZNF812P, PRSS22, KRT1,
RANBP10, STRN, DEFA4, ST14, PPL, VIPR1, WDTC1, S100A7, SLC10A6, TRIM29, SLK, GJB5, BLVRB, LY6D, CAT, KLK7, CLCA2, BCL2L1, TNS1, EHBP1L1, ESYT2, DSC3, CA1, MKNK2, ANK1,
LGALS7B, KLF5, SFN, S100A7A, LYPD3, SERPINB3, PKP3, EIF2AK1, OGDH, ABCA12, IL36RN, LCE1F, FLII, AQP3, MICAL2, TACSTD2, DSC1, KPRP, GRHL3, CALML5, GYPA, KHNYN, DEFB4B, XG, FECH,
CAPN1, TSPO2, CERS3, OSBP2, SSH3, TMCC2, TGM1, ALOX12B, CRCT1, SBSN, SERPINB4, SPRR2E, GMPR, ERMAP, AHSP, TFDP1, H1-0, LY6G6C, KRT10, HEMGN, TAL1, ZFP91, KCTD11, IFIT1B, ALDH3B2,
PKP1, ZDHHC5, EHF, RAB3IL1, WNK1, PIGQ, PLA2G4D, SPTB, TGM3, PTPRU, CDSN, XPO7, LCE3D, ALOXE3, KLK10, JUP, KPLCE, WFDC5, AHNAK, DEFA1, DSP, EPOR, DUOXA1, SLURP1, POF1B,
HMBS, TRIM10, HBM, DSG3, NATD1, PLA2G2F, DMKN, KRTDAP, CTC-518B2.8, ZNF750, EPB42, KEL, KLF1, KRT16, KRT14, NDRG1, CNOT12, SPRR2G, PLA2G4E, RP1-20N18.10, PDCD6IP, CWH43, NCCRP1, BMP2K, RHCE,
IFFO2, HBB, VCX, HBA1, SPINK7, ARHGEF37, SPRR2D, CAPNS2, SERPINB12, WDR26, HMG20B, DMTN, DSG1, KRT6C, KRT6A, LCE2C, SPRR2B, CNFN, SLC6A9, CPT1A, DCAF6, CASP14, TRAK2, GJB6, SULT2B1

Gene list: Aerobic actinomyces infection
